Disease: idiopathic pulmonary fibrosis
Species: Caenorhabditis elegans
Database: Alliance of Genome Resources disease annotations
Description: A pulmonary fibrosis that is characterized by scarring of the lung characterized by stiffness in the lungs and makes it difficult to breathe.
Identifier: DOID:0050156
Synonyms: cryptogenic fibrosing alveolitis; familial idiopathic pulmonary fibrosis; fibrocystic pulmonary dysplasia; fibrocystic pulmonary dysplasias; Idiopathic Fibrosing Alveolitis, Chronic Form; idiopathic pulmonary fibroses
Parent terms: is a autosomal dominant disease; is a pulmonary fibrosis
Evidence codes: IEA electronic annotation

Associated genes (41):
- akt-1 (Serine/threonine-protein kinase akt-1): marker via orthology, IEA based on AKT1 (Hsa)
- akt-2 (Serine/threonine-protein kinase akt-2): marker via orthology, IEA based on AKT1 (Hsa)
- bet-1 (Bromodomain-containing protein bet-1): implicated via orthology, IEA based on BRD4 (Hsa)
- cbp-1 (Protein cbp-1): marker via orthology, IEA based on EP300 (Hsa) | implicated via orthology, IEA based on Ep300 (Rno)
- chil-11 (GH18 domain-containing protein): marker via orthology, IEA based on CHI3L1 (Hsa)
- chil-13 (GH18 domain-containing protein): marker via orthology, IEA based on CHI3L1 (Hsa)
- chil-15 (GH18 domain-containing protein): marker via orthology, IEA based on CHI3L1 (Hsa)
- chil-17 (GH18 domain-containing protein): marker via orthology, IEA based on CHI3L1 (Hsa)
- chil-18 (GH18 domain-containing protein): marker via orthology, IEA based on CHI3L1 (Hsa)
- chil-2 (GH18 domain-containing protein): marker via orthology, IEA based on CHI3L1 (Hsa)
- chil-23 (GH18 domain-containing protein): marker via orthology, IEA based on CHI3L1 (Hsa)
- chil-24 (GH18 domain-containing protein): marker via orthology, IEA based on CHI3L1 (Hsa)
- chil-8 (GH18 domain-containing protein): marker via orthology, IEA based on CHI3L1 (Hsa)
- cht-1 (putative endochitinase): marker via orthology, IEA based on CHI3L1 (Hsa), CHIT1 (Hsa)
- clec-224 (C-type lectin domain-containing protein): marker via orthology, IEA based on KLRK1 (Hsa)
- cnp-2 (Calcineurin-interacting protein 2): marker via orthology, IEA based on MUC1 (Hsa)
- ddr-2 (Discoidin domain-containing receptor tyrosine kinase B): marker via orthology, IEA based on DDR1 (Hsa) | implicated via orthology, IEA based on Ddr1 (Rno)
- egl-15 (Myoblast growth factor receptor egl-15;receptor protein-tyrosine kinase): marker via orthology, IEA based on FGFR2 (Hsa)
- fpn-1.1 (Solute carrier family 40 member): marker via orthology, IEA based on SLC40A1 (Hsa)
- fpn-1.2 (Solute carrier family 40 member): marker via orthology, IEA based on SLC40A1 (Hsa)
- glb-14 (Globin domain-containing protein): marker via orthology, IEA based on HBA1 (Hsa), HBA2 (Hsa), HBB (Hsa)
- glb-34 (Globin domain-containing protein): marker via orthology, IEA based on HBA1 (Hsa), HBA2 (Hsa), HBB (Hsa)
- hsp-1 (Heat shock protein hsp-1): implicated via orthology, IEA based on HSPA1A (Hsa), HSPA1B (Hsa), HSPA1L (Hsa)
- met-1 (Histone-lysine N-methyltransferase): implicated via orthology, IEA based on SETD2 (Hsa)
- mlt-11 (Papilin): marker via orthology, IEA based on TFPI (Hsa)
- nhr-23 (Nuclear hormone receptor family member nhr-23): marker via orthology, IEA based on RORA (Hsa)
- parp-1 (Poly): marker via orthology, IEA based on PARP1 (Hsa)
- set-11 (SET domain-containing protein): implicated via orthology, IEA based on EHMT2 (Hsa)
- sma-2 (Dwarfin sma-2;MH2 domain-containing protein): marker via orthology, IEA based on SMAD2 (Hsa)
- srp-2 (Serpin domain-containing protein): marker via orthology, IEA based on SERPINE2 (Hsa)
- srp-8 (Serpin domain-containing protein): marker via orthology, IEA based on SERPINE2 (Hsa)
- sta-1 (Signal transducer and activator of transcription 1): marker via orthology, IEA based on STAT3 (Hsa)
- tag-290 (BPTI/Kunitz inhibitor domain-containing protein): marker via orthology, IEA based on TFPI (Hsa)
- tag-68 (Mothers against decapentaplegic homolog): marker via orthology, IEA based on SMAD6 (Hsa)
- trt-1 (Telomerase reverse transcriptase): implicated via orthology, IEA based on TERT (Hsa)
- W01C8.5 (DM13 domain-containing protein): marker via orthology, IEA based on THBD (Hsa)
- Y46B2A.3 (Fibrinogen C-terminal domain-containing protein): marker via orthology, IEA based on MUC1 (Hsa)
- Y55F3BR.2 (BPTI/Kunitz inhibitor domain-containing protein;EB domain-containing protein): marker via orthology, IEA based on TFPI (Hsa)
- Y92H12A.2 (E3 ubiquitin-protein ligase;HECT-type E3 ubiquitin transferase): implicated via orthology, IEA based on Nedd4l (Mmu)
- zmp-5 (Peptidase metallopeptidase domain-containing protein): marker via orthology, IEA based on MMP1 (Hsa), MMP3 (Hsa)
- zmp-6 (Peptidase metallopeptidase domain-containing protein): marker via orthology, IEA based on MMP3 (Hsa)
